Organism: Saccharomyces cerevisiae S288C
Source: Saccharomyces Genome Database phenotype annotations

Genes whose perturbation gives this phenotype (41):
- NHX1 (bifunctional K:H/Na:H antiporter NHX1): null, homozygous diploid, systematic mutation set, Rb+ influx is a measure of K+ influx PMID:22384317
- SNX3 (Snx3p): null, homozygous diploid, systematic mutation set, Rb+ influx is a measure of K+ influx PMID:22384317
- CHS5 (Chs5p): null, homozygous diploid, systematic mutation set, Rb+ influx is a measure of K+ influx PMID:22384317
- GLO3 (ADP-ribosylation factor GTPase-activating protein): null, homozygous diploid, systematic mutation set, Rb+ influx is a measure of K+ influx PMID:22384317
- VPS3 (CORVET complex subunit VPS3): null, homozygous diploid, systematic mutation set, Rb+ influx is a measure of K+ influx PMID:22384317
- ARF1 (Arf family GTPase ARF1): null, homozygous diploid, systematic mutation set, Rb+ influx is a measure of K+ influx PMID:22384317
- COG5 (Golgi transport complex subunit COG5): null, homozygous diploid, systematic mutation set, Rb+ influx is a measure of K+ influx PMID:22384317
- SWA2 (auxilin-like protein SWA2): null, homozygous diploid, systematic mutation set, Rb+ influx is a measure of K+ influx PMID:22384317
- VPS36 (ESCRT-II subunit protein VPS36): null, homozygous diploid, systematic mutation set, Rb+ influx is a measure of K+ influx PMID:22384317
- PEP3 (tethering complex subunit PEP3): null, homozygous diploid, systematic mutation set, Rb+ influx is a measure of K+ influx PMID:22384317
- RIC1 (Ric1p): null, homozygous diploid, systematic mutation set, Rb+ influx is a measure of K+ influx PMID:22384317
- GOS1 (Gos1p): null, homozygous diploid, systematic mutation set, Rb+ influx is a measure of K+ influx PMID:22384317
- VPS8 (CORVET complex membrane-binding subunit VPS8): null, homozygous diploid, systematic mutation set, Rb+ influx is a measure of K+ influx PMID:22384317
- VPS1 (dynamin-like GTPase VPS1): null, homozygous diploid, systematic mutation set, Rb+ influx is a measure of K+ influx PMID:22384317
- VPS29 (retromer subunit VPS29): null, homozygous diploid, systematic mutation set, Rb+ influx is a measure of K+ influx PMID:22384317
- PEP7 (phosphatidylinositol-3-phosphate binding protein): null, homozygous diploid, systematic mutation set, Rb+ influx is a measure of K+ influx PMID:22384317
- VPS33 (tethering complex ATP-binding subunit VPS33): null, homozygous diploid, systematic mutation set, Rb+ influx is a measure of K+ influx PMID:22384317
- STP22 (ubiquitin-binding ESCRT-I subunit protein STP22): null, homozygous diploid, systematic mutation set, Rb+ influx is a measure of K+ influx PMID:22384317
- RGP1 (Rgp1p): null, homozygous diploid, systematic mutation set, Rb+ influx is a measure of K+ influx PMID:22384317
- VPS41 (Vps41p): null, homozygous diploid, systematic mutation set, Rb+ influx is a measure of K+ influx PMID:22384317
- SEC22 (SNAP receptor SEC22): null, homozygous diploid, systematic mutation set, Rb+ influx is a measure of K+ influx PMID:22384317
- APL2 (Apl2p): null, homozygous diploid, systematic mutation set, Rb+ influx is a measure of K+ influx PMID:22384317
- PER1 (Per1p): null, homozygous diploid, systematic mutation set, Rb+ influx is a measure of K+ influx PMID:22384317
- MON2 (Mon2p): null, homozygous diploid, systematic mutation set, Rb+ influx is a measure of K+ influx PMID:22384317
- VPS16 (tethering complex subunit VPS16): null, homozygous diploid, systematic mutation set, Rb+ influx is a measure of K+ influx PMID:22384317
- PEP12 (SNAP receptor PEP12): null, homozygous diploid, systematic mutation set, Rb+ influx is a measure of K+ influx PMID:22384317
- VPS21 (Rab family GTPase VPS21): null, homozygous diploid, systematic mutation set, Rb+ influx is a measure of K+ influx PMID:22384317
- VPS4 (AAA family ATPase VPS4): null, homozygous diploid, systematic mutation set, Rb+ influx is a measure of K+ influx PMID:22384317
- VPS9 (guanine nucleotide exchange factor VPS9): null, homozygous diploid, systematic mutation set, Rb+ influx is a measure of K+ influx PMID:22384317
- VAM7 (Vam7p): null, homozygous diploid, systematic mutation set, Rb+ influx is a measure of K+ influx PMID:22384317
- VPS20 (ESCRT-III subunit protein VPS20): null, homozygous diploid, systematic mutation set, Rb+ influx is a measure of K+ influx PMID:22384317
- DID4 (ESCRT-III subunit protein DID4): null, homozygous diploid, systematic mutation set, Rb+ influx is a measure of K+ influx PMID:22384317
- VAM3 (SNAP receptor VAM3): null, homozygous diploid, systematic mutation set, Rb+ influx is a measure of K+ influx PMID:22384317
- VPS75 (Vps75p): null, homozygous diploid, systematic mutation set, Rb+ influx is a measure of K+ influx PMID:22384317
- VPS30 (beclin 1): null, homozygous diploid, systematic mutation set, Rb+ influx is a measure of K+ influx PMID:22384317
- VPS24 (ESCRT-III subunit protein VPS24): null, homozygous diploid, systematic mutation set, Rb+ influx is a measure of K+ influx PMID:22384317
- BRO1 (Bro1p): null, homozygous diploid, systematic mutation set, Rb+ influx is a measure of K+ influx PMID:22384317
- ARL1 (Arf family GTPase ARL1): null, homozygous diploid, systematic mutation set, Rb+ influx is a measure of K+ influx PMID:22384317
- MON1 (guanine nucleotide exchange factor MON1): null, homozygous diploid, systematic mutation set, Rb+ influx is a measure of K+ influx PMID:22384317
- SYS1 (Sys1p): null, homozygous diploid, systematic mutation set, Rb+ influx is a measure of K+ influx PMID:22384317
- YPT6 (Rab family GTPase YPT6): null, homozygous diploid, systematic mutation set, Rb+ influx is a measure of K+ influx PMID:22384317

Phenotype: chemical compound accumulation: decreased (rubidium(1+))
Parent terms: is a chemical compound accumulation: decreased
